Dysplastic corpus callosum
Homo sapiens, Human Phenotype Ontology gene annotations

Dysplasia and dysgenesis of the corpus callosum are nonspecific descriptions that imply defective development of the corpus callosum. The term dysplasia is applied when the morphology of the corpus callosum is altered as a congenital trait. For instance, the corpus callosum may be hump-shaped, kinked, or a striped corpus callosum that lacks an anatomically distinct genu and splenium.

Identifier: HP:0006989
Synonyms: Dysgenesis of corpus callosum; Dysplasia of corpus callosum
Parent terms: is a Abnormal corpus callosum morphology

Genes with this phenotype in their diseases (47):
- AGTPBP1 (ATP/GTP binding carboxypeptidase 1): neurodegeneration, childhood-onset, with cerebellar atrophy (OMIM:618276, 5/13)
- ATAD3A (ATPase family AAA domain containing 3A): pontocerebellar hypoplasia, hypotonia, and respiratory insufficiency syndrome, neonatal lethal (OMIM:618810)
- ATPAF2 (ATP synthase mitochondrial F1 complex assembly factor 2): mitochondrial complex V (ATP synthase) deficiency, nuclear type 1 (OMIM:604273, 1/1)
- C2orf69 (chromosome 2 open reading frame 69): combined oxidative phosphorylation deficiency 53 (OMIM:619423, 8/10)
- DCHS1 (dachsous cadherin-related 1): Cerebrofacioarticular syndrome (ORPHA:314679, occasional)
- DDB1 (damage specific DNA binding protein 1): White-Kernohan syndrome (OMIM:619426, 1/8)
- DENND5A (DENN domain containing 5A): developmental and epileptic encephalopathy, 49 (OMIM:617281, 2/3)
- EARS2 (glutamyl-tRNA synthetase 2, mitochondrial): leukoencephalopathy-thalamus and brainstem anomalies-high lactate syndrome (OMIM:614924)
- FAT4 (FAT atypical cadherin 4): Cerebrofacioarticular syndrome (ORPHA:314679, occasional)
- GPSM2 (G protein signaling modulator 2): Chudley-McCullough syndrome (OMIM:604213)
- HSPA9 (heat shock protein family A (Hsp70) member 9): even-plus syndrome (OMIM:616854, 1/3)
- ITGAV (integrin subunit alpha V): immune dysregulation, neurodevelopmental defects, and colitis (OMIM:621375, 1/2)
- KAT5 (lysine acetyltransferase 5): neurodevelopmental disorder with dysmorphic facies, sleep disturbance, and brain abnormalities (OMIM:619103, 1/3)
- KIAA0586 (KIAA0586): Joubert syndrome 23 (OMIM:616490, 1/9)
- LMNB1 (lamin B1): microcephaly 26, primary, autosomal dominant (OMIM:619179, 2/6)
- MCOLN1 (mucolipin TRP cation channel 1): mucolipidosis type IV (OMIM:252650)
- NDUFB7 (NADH:ubiquinone oxidoreductase subunit B7): mitochondrial complex I deficiency, nuclear type 39 (OMIM:620135, 1/1)
- NONO (non-POU domain containing octamer binding): Macrocephaly-intellectual disability-left ventricular non compaction syndrome (ORPHA:466791, frequent); intellectual developmental disorder, X-linked, syndromic 34 (OMIM:300967, 2/4)
- NSRP1 (nuclear speckle splicing regulatory protein 1): neurodevelopmental disorder with spasticity, seizures, and brain abnormalities (OMIM:620001, 1/4)
- NT5C2 (5'-nucleotidase, cytosolic II): hereditary spastic paraplegia 45 (OMIM:613162, 2/8)
- ODC1 (ornithine decarboxylase 1): Global developmental delay-alopecia-macrocephaly-facial dysmorphism-structural brain anomalies syndrome (ORPHA:544488, occasional)
- PIGH (phosphatidylinositol glycan anchor biosynthesis class H): glycosylphosphatidylinositol biosynthesis defect 17 (OMIM:618010, 2/2)
- PIK3C2A (phosphatidylinositol-4-phosphate 3-kinase catalytic subunit type 2 alpha): Oculoskeletodental syndrome (ORPHA:557003, occasional)
- PLXNA1 (plexin A1): Dworschak-Punetha neurodevelopmental syndrome (OMIM:619955, 1/7)
- PPP1R12A (protein phosphatase 1 regulatory subunit 12A): genitourinary and/or brain malformation syndrome (OMIM:618820, 1/12)
- PRORP (protein only RNase P catalytic subunit): combined oxidative phosphorylation deficiency 54 (OMIM:619737, 1/8)
- PTDSS1 (phosphatidylserine synthase 1): Lenz-Majewski hyperostotic dwarfism (OMIM:151050, 1/5)
- PUS3 (pseudouridine synthase 3): Severe growth deficiency-strabismus-extensive dermal melanocytosis-intellectual disability syndrome (ORPHA:488627, occasional)
- RNU5B-1 (RNA, U5B small nuclear 1): neurodevelopmental disorder with seizures and joint laxity (OMIM:621302, 2/2)
- RTTN (rotatin): microcephalic primordial dwarfism due to RTTN deficiency (OMIM:614833, 1/6)
- SEPSECS (Sep (O-phosphoserine) tRNA:Sec (selenocysteine) tRNA synthase): Pontocerebellar hypoplasia type 2 (ORPHA:2524, occasional)
- SIN3A (SIN3 transcription regulator family member A): SIN3-related intellectual disability syndrome due to a point mutation (ORPHA:500166, occasional); chromosome 15q24 deletion syndrome (OMIM:613406, 6/23)
- SIN3B (SIN3 transcription regulator family member B): SIN3-related intellectual disability syndrome due to a point mutation (ORPHA:500166, occasional)
- SNF8 (SNF8 subunit of ESCRT-II): neurodevelopmental disorder plus optic atrophy (OMIM:620784, 1/4); developmental and epileptic encephalopathy 115 (OMIM:620783, 1/5)
- SON (SON DNA and RNA binding protein): ZTTK syndrome (ORPHA:500150, occasional); ZTTK syndrome (OMIM:617140, 1/7)
- STXBP1 (syntaxin binding protein 1): STXBP1-related developmental and epileptic encephalopathy (ORPHA:599373, occasional)
- SVBP (small vasohibin binding protein): neurodevelopmental disorder with ataxia, hypotonia, and microcephaly (OMIM:618569, 1/6)
- TBCK (TBC1 domain containing kinase): hypotonia, infantile, with psychomotor retardation and characteristic facies 3 (OMIM:616900)
- THOC6 (THO complex subunit 6): THOC6-related developmental delay-microcephaly-facial dysmorphism syndrome (ORPHA:363444, frequent)
- TSEN15 (tRNA splicing endonuclease subunit 15): Pontocerebellar hypoplasia type 2 (ORPHA:2524, occasional)
- TSEN2 (tRNA splicing endonuclease subunit 2): Pontocerebellar hypoplasia type 2 (ORPHA:2524, occasional)
- TSEN34 (tRNA splicing endonuclease subunit 34): Pontocerebellar hypoplasia type 2 (ORPHA:2524, occasional)
- TSEN54 (tRNA splicing endonuclease subunit 54): Pontocerebellar hypoplasia type 2 (ORPHA:2524, occasional)
- TUBA1A (tubulin alpha 1a): Lissencephaly due to TUBA1A mutation (ORPHA:171680, occasional)
- TUBA8 (tubulin alpha 8): Polymicrogyria with optic nerve hypoplasia (ORPHA:250972, occasional)
- WARS1 (tryptophanyl-tRNA synthetase 1): neurodevelopmental disorder with microcephaly and speech delay, with or without brain abnormalities (OMIM:620317, 3/3)
- ZNF462 (zinc finger protein 462): Weiss-Kruszka Syndrome (ORPHA:502430, occasional)
